epithelial cell differentiation involved in salivary gland development (GO:0060690)
Mus musculus, miEAA, GO Annotations indirect mature

microRNAs (5):
mmu-miR-124-3p, mmu-miR-149-5p, mmu-miR-340-5p, mmu-miR-34b-5p, mmu-miR-5101
